# GOBP_RESPONSE_TO_OXYGEN_CONTAINING_COMPOUND

Organism: Homo sapiens
Source: MSigDB 2026.2.Hs, GO biological process

response to oxygen-containing compound

Members (1556):
A1BG, AANAT, ABAT, ABCA1, ABCA12, ABCA2, ABCB4, ABCC1, ABCC8, ABCC9, ABHD2, ABL1, ABL2, ABRAXAS2, ACE, ACER2, ACOD1, ACSL1, ACTB, ACTG2, ACTN2, ADAM15, ADAM17, ADAM9, ADAMTS13,
ADCY1, ADCY10, ADCY2, ADCY3, ADCY4, ADCY5, ADCY6, ADCY7, ADCY8, ADCY9, ADCYAP1R1, ADH4, ADH5, ADH7, ADIPOQ, ADIPOR1, ADNP, ADPRS, ADRA2A, ADRB2, AFG3L2, AGAP3, AGER, AGRN, AGRP,
AGT, AGTR1, AGTR2, AGTRAP, AHCYL1, AHR, AHSG, AIFM1, AKAP12, AKAP6, AKAP7, AKAP8, AKAP9, AKR1A1, AKR1B10, AKR1C1, AKR1C2, AKR1C3, AKR1C4, AKT1, AKT2, AKT3, ALAD, ALAS1, ALDH1A1,
ALDH1A2, ALDH2, ALDH3A1, ALDOA, ALPL, AMBP, AMIGO1, ANGPT2, ANKK1, ANKRD1, ANKRD13C, ANKZF1, ANXA7, AP3S1, APC, APLP1, APOA2, APOA4, APOD, APOE, APP, APPL1, APPL2, AQP1, AQP3,
AQP8, AQP9, AR, AREG, ARHGEF2, ARID5A, ARNT2, ARPC1B, ARRB1, ARRB2, ASCL1, ASPH, ASS1, ASXL1, ATM, ATOX1, ATP1A1, ATP1A2, ATP1A3, ATP2B1, ATP2B4, ATP4B, ATP5F1A, ATP5PO, ATP7A,
AVP, AVPR1A, AXIN2, AXL, B2M, BABAM1, BABAM2, BACE1, BAIAP2, BAIAP3, BAK1, BCAR1, BCAR3, BCHE, BCL10, BCL11A, BDKRB1, BECN1, BGLAP, BIRC2, BLM, BLVRB, BMP6, BMP7, BNIP3,
BPI, BRCA1, BRCC3, BRINP1, BRINP2, BRINP3, BRSK2, BSG, BTG2, BTK, C1QTNF12, C2CD2L, C2CD5, CA1, CA2, CA3, CA9, CACNA1A, CACNA1B, CACNA2D1, CACNA2D3, CACNB1, CACNG4, CACTIN, CACYBP,
CAD, CALCR, CALCRL, CALM3, CALR, CAMK2A, CAMKK2, CAMP, CAPN10, CAPN2, CARD16, CARD17P, CARD8, CARD9, CARM1, CARTPT, CASP1, CASP3, CASP4, CASP7, CASP8, CASP9, CASR, CASTOR1, CASTOR2,
CASTOR3P, CAT, CAV1, CAV2, CAV3, CBL, CBS, CBX8, CCDC62, CCL19, CCL2, CCL21, CCL27, CCL28, CCL3, CCL7, CCNA2, CCNB1, CCND1, CCR5, CCR7, CCS, CD14, CD180, CD200,
CD36, CD38, CD4, CD55, CD6, CD68, CDC6, CDC73, CDH1, CDK1, CDK16, CDK19, CDK2, CDK5, CDK5R1, CDKN2D, CDO1, CDON, CDT1, CEACAM1, CEBPB, CEBPE, CELA2A, CERS1, CES1,
CFL1, CFLAR, CFTR, CGA, CHMP5, CHRM1, CHRM2, CHRM3, CHRM4, CHRM5, CHRNA1, CHRNA10, CHRNA2, CHRNA3, CHRNA4, CHRNA5, CHRNA6, CHRNA7, CHRNA9, CHRNB1, CHRNB2, CHRNB3, CHRNB4, CHRND, CHRNE,
CHRNG, CHUK, CIB2, CITED1, CLDN1, CLDN18, CLDN3, CLDN4, CLDN5, CLEC7A, CLTRN, CMA1, CNGA3, CNR2, COA8, COL18A1, COL1A1, COL3A1, COL6A2, COL6A3, COLEC12, CPEB1, CPEB2, CPS1, CPT1A,
CREB1, CRHBP, CRHR1, CRHR2, CRK, CRTC1, CRTC2, CRTC3, CRY1, CRY2, CRYAB, CRYGD, CSF2, CSF2RA, CSF2RB, CSF3, CSH1, CSH2, CSHL1, CSK, CSN1S1, CTNNA1, CTNNB1, CTR9, CTSD,
CTSG, CTSH, CUL3, CUL7, CX3CL1, CX3CR1, CXCL10, CXCL12, CXCL13, CXCL5, CXCL6, CXCL8, CXCL9, CYBA, CYBB, CYC1, CYGB, CYP11A1, CYP11B1, CYP11B2, CYP19A1, CYP1A1, CYP1B1, CYP24A1, CYP26A1,
CYP26B1, CYP27B1, CYP7A1, CYP8B1, DAB2IP, DAG1, DAGLA, DAPK1, DBH, DDR2, DDX11, DDX18, DEFB104A, DEFB104B, DEFB114, DEFB118, DEFB124, DEFB131A, DENND4C, DGAT2, DGKQ, DHFR, DHFRP1, DHH, DHX36,
DIO2, DMAP1, DMTN, DNAI1, DNMT3A, DPEP1, DRD1, DRD2, DRD3, DRD4, DRD5, DSG1, DTNBP1, DUOX1, DUOX2, DUSP1, DYNAP, DYNLL1, E2F1, ECHDC3, ECT2, EDEM1, EDEM2, EDEM3, EDN1,
EDNRA, EDNRB, EEF2, EEF2K, EFCAB6, EFNA5, EFNB2, EFTUD2, EGFR, EGLN1, EGR1, EIF2B1, EIF2B2, EIF2B3, EIF2B4, EIF2B5, EIF2S1, EIF4A3, EIF6, ELAVL1, ELK1, EN1, ENDOG, ENO2, ENPP1,
ENSG00000274276, EP300, EPHA3, EPHA4, EPHA5, EPHB2, EPO, EPRS1, ERBIN, ERCC6L2, EREG, ERFE, ERN1, ERRFI1, ESD, ESR1, ESR2, EXTL3, EZH2, F2R, F5, F7, FAAH, FABP1, FABP3,
FADD, FASLG, FAT1, FBLN5, FBN1, FBP1, FBXO3, FBXW8, FCAR, FCGR2B, FECH, FER, FES, FFAR1, FFAR2, FFAR3, FGF10, FGF19, FGF2, FGF23, FGFR2, FIS1, FLNA, FMO1, FOLR1,
FOLR2, FOLR3, FOS, FOSB, FOXA1, FOXA2, FOXC2, FOXE1, FOXO1, FOXO3, FOXO4, FOXP1, FOXP3, FPR2, FSHB, FSHR, FUT7, FXN, FYN, FZD10, FZD4, FZD7, G6PC1, G6PD, GAB1,
GABBR1, GABRB1, GAL, GALP, GAS6, GATA1, GATA3, GATA4, GATA6, GATD1, GBA1, GBP2, GBP3, GBP5, GCG, GCGR, GCH1, GCK, GCKR, GCLC, GCLM, GDAP1, GDF15, GFAP, GFI1,
GH1, GH2, GHR, GHRHR, GHRL, GHSR, GIP, GIPR, GIT1, GJA1, GJD3, GKAP1, GLB1, GLCCI1, GLDC, GLP1R, GLP2R, GLRA1, GLRA2, GNA11, GNA14, GNA15, GNAI1, GNAL, GNAO1,
GNAQ, GNAS, GNB1, GNB5, GNG2, GNRH1, GNRHR, GNRHR2, GOLPH3, GOT1, GOT2, GPBAR1, GPER1, GPI, GPIHBP1, GPLD1, GPR155, GPR173, GPR37, GPR37L1, GPRC6A, GPX1, GPX3, GPX4, GRB10,
GRB14, GRB2, GRIA1, GRIN1, GRIN2A, GRIN2B, GRIN2D, GRIN3A, GRK2, GRM2, GRM5, GSK3A, GSK3B, GSTP1, GUCA2B, GUCD1, GUCY1B1, GYS2, H2AZ1, H6PD, HADH, HADHB, HAGH, HAND2, HAVCR2,
HBA1, HBA2, HBB, HCK, HCN1, HCN2, HCN3, HCN4, HCRT, HDAC5, HDAC6, HDAC9, HES1, HGF, HIF1A, HLA-DRB1, HLCS, HMGB1, HMGB2, HMGCS2, HMOX1, HNF1A, HNF4A, HNRNPA0, HNRNPD,
HOXA10, HOXA11, HOXA13, HOXA9, HOXB13, HOXD13, HP, HPCA, HPGD, HRAS, HRH3, HRH4, HSD11B2, HSD17B2, HSP90AA1, HSP90B1, HSPA9, HTR1A, HTR2A, HTR2B, HTR2C, HTR3A, HTR3B, HTR3C, HTR3D,
HTR3E, HTR4, HTR5A, HTR6, HTR7, HTRA2, HYAL1, HYAL2, ICAM1, IDE, IFNAR1, IFT88, IGF1, IGF1R, IGF2, IGF2R, IGFBP1, IGFBP2, IGFBP5, IGFBP7, IHH, IL10, IL10RA, IL12A, IL13,
IL18, IL18BP, IL18R1, IL18RAP, IL1A, IL1B, IL2, IL23R, IL24, IL36A, IL36B, IL36G, IL36RN, IL37, IL38, IL6, ILDR1, INAVA, INHBA, INHBB, INPP5K, INS, INSIG1, INSIG2, INSR,
INSRR, IP6K2, IRAK1, IRAK2, IRAK3, IRAK4, IRF5, IRGM, IRS1, IRS2, IRS4, ITGA2, ITGA4, ITGAM, ITGB3, ITPR1, ITPR2, JAG1, JAGN1, JAK1, JAK2, JAK3, JUND, JUP, KANK1,
KANK2, KAT2B, KAT5, KAT7, KBTBD2, KCNA5, KCNB1, KCNC2, KCNE1, KCNJ11, KCNK10, KCNK16, KCNK2, KCNK4, KCNMA1, KCNQ1, KIF18A, KL, KLF1, KLF11, KLF15, KLF2, KLF3, KLF4, KLF5,
KLF7, KLF9, KLHL22, KMO, KYNU, LACRT, LANCL2, LARP1, LARS1, LBP, LCN2, LCOR, LDLR, LDOC1, LEP, LEPROT, LGALS9, LGMN, LHCGR, LHX8, LIAS, LILRA2, LILRB1, LILRB2, LIN28A,
LOXL1, LPAR1, LPIN1, LPIN2, LPIN3, LPL, LRAT, LRP1, LRP11, LRP5, LRP6, LRP8, LRRK2, LTA, LTA4H, LTF, LTK, LY6E, LY6G6D, LY6H, LY6S, LY86, LY96, LYN, LYNX1,
LYPD1, MAFA, MALT1, MAN1A1, MAP1B, MAP1LC3A, MAP2K3, MAP2K4, MAP3K5, MAP3K7, MAP4K1, MAPK1, MAPK13, MAPK14, MAPK3, MAPK7, MAPK8, MAPK9, MAPKAP1, MAPKAPK2, MAPKAPK3, MAPRE3, MAPT, MAS1, MAT2A,
MB, MBD1, MBD2, MBD3, MBD4, MBD5, MC4R, MDM2, ME1, MEAK7, MEF2C, MEIOSIN, MET, MGARP, MGST1, MGST2, MICB, MIF, MIMS2, MIR103A1, MIR106B, MIR107, MIR125B1, MIR1271, MIR128-1,
MIR133A1, MIR140, MIR142, MIR143, MIR145, MIR146A, MIR15A, MIR15B, MIR16-1, MIR17, MIR182, MIR185, MIR187, MIR195, MIR200A, MIR200C, MIR20A, MIR21, MIR221, MIR223, MIR224, MIR27B, MIR320A, MIR320B1, MIR320B2,
MIR320C1, MIR320C2, MIR320D1, MIR320D2, MIR320E, MIR337, MIR342, MIR34A, MIR379, MIR433, MIR766, MIR92A1, MIR96, MIR98, MIRLET7B, MIRLET7F1, MIRLET7G, MLC1, MLXIPL, MMP12, MMP13, MMP14, MMP15, MMP19, MMP2,
MMP3, MMP8, MMP9, MN1, MPO, MRGPRE, MSTN, MT-CO2, MT-ND4, MT-ND5, MT3, MTCL2, MTCO2P12, MTDH, MTHFR, MTOR, MTR, MYB, MYD88, MYO5A, MYOD1, MYOG, MYRF, MZB1, NADK,
NAGK, NAPEPLD, NASP, NCF1, NCK1, NCOA1, NCOA2, NCOA3, NCOA4, NCOR2, NDEL1, NDUFA13, NDUFS4, NEDD8, NEFL, NET1, NEUROD1, NFE2L1, NFE2L2, NFKB1, NFKB2, NFKBIB, NFKBIL1, NFKBIZ, NGFR,
NKX2-2, NKX3-1, NKX6-1, NLRP1, NLRP3, NLRP7, NMU, NOCT, NOD1, NOD2, NONO, NOS1, NOS2, NOS3, NOTCH1, NPPA, NPPC, NPR2, NPTX1, NPY5R, NQO1, NR0B2, NR1D1, NR1H3, NR1H4,
NR2F2, NR3C1, NR4A1, NR4A2, NR4A3, NR5A1, NRIP1, NT5E, NTRK1, NUCKS1, NUDC, NUGGC, OGG1, OGT, OPRD1, OPRK1, OPRM1, OR51E2, OSBP, OSBPL7, OSBPL8, OSER1, OSR1, OTC, OTOP1,
OTUD5, OVCA2, OXCT1, OXT, P2RX1, P2RX2, P2RX3, P2RX4, P2RX5, P2RX6, P2RX7, P2RY1, P2RY11, P2RY12, P2RY2, P2RY4, P2RY6, PABPN1, PAF1, PAK1, PALM, PALM3, PARK7, PARP1, PAWR,
PAX2, PCK1, PCK2, PCNA, PCSK9, PDCD10, PDCD4, PDE2A, PDE3A, PDE3B, PDE4B, PDE4D, PDE8B, PDGFB, PDGFD, PDGFRA, PDK2, PDK3, PDK4, PDPK1, PDX1, PDXP, PELI1, PENK, PER1,
PEX10, PEX12, PEX13, PEX14, PEX2, PEX5, PF4, PF4V1, PFKL, PHEX, PHIP, PID1, PIH1D1, PIK3C2A, PIK3C3, PIK3CA, PIK3R1, PIK3R2, PIK3R3, PIM1, PIM3, PINK1, PIP4K2A, PIP4K2B, PIP4K2C,
PITX3, PJVK, PKD2, PKD2L1, PKLR, PKM, PLA2G1B, PLA2G2A, PLA2G6, PLAA, PLCB1, PLCG2, PLEC, PLEKHA1, PLK3, PLN, PLSCR3, PLSCR4, PMVK, PNKD, PNOC, PNPLA3, PNPT1, POLB, POMC,
POR, POSTN, POU4F1, POU4F2, PPARA, PPARD, PPARG, PPBP, PPEF2, PPIF, PPM1E, PPP1R9B, PPP3CA, PPP3CB, PPP5C, PRDX1, PRDX2, PRDX3, PRDX5, PRKAA1, PRKAA2, PRKACA, PRKAR1A, PRKAR1B, PRKAR2A,
PRKAR2B, PRKCA, PRKCB, PRKCD, PRKCE, PRKCG, PRKCI, PRKCQ, PRKCZ, PRKD1, PRKDC, PRKN, PRLH, PRMT1, PRMT5, PRNP, PRPF8, PSCA, PSEN1, PSMD14, PSPH, PTAFR, PTCH1, PTGDR, PTGDR2,
PTGER1, PTGER2, PTGER4, PTGFR, PTH, PTK2, PTK2B, PTK6, PTK7, PTPN1, PTPN11, PTPN2, PTPN22, PTPN6, PTPRC, PTPRE, PTPRK, PTPRN, PTPRN2, PXN, PYCARD, RAB10, RAB11B, RAB11FIP2, RAB11FIP5,
RAB13, RAB31, RAB8A, RAC1, RACK1, RAD51, RAF1, RAMP3, RAP1A, RAP1B, RAP1BL, RAPGEF1, RAPGEF2, RAPGEF3, RARA, RARG, RARRES2, RASAL2, RASD1, RB1, RBP4, RBX1, RDH11, RDH12, REG1A,
REG1B, REG3A, REG3G, RELA, REN, RET, RETN, RFX6, RGS10, RGS2, RGS4, RGS8, RGS9, RHOA, RHOB, RHOQ, RIPK1, RIPK2, RIPK3, RLIG1, RNF112, RNLS, ROCK1, ROCK2, ROMO1,
RORA, RORB, RORC, RPL10A, RPL15, RPL27, RPS3, RPS6KA3, RPS6KB1, RPTOR, RRAGD, RUVBL2, RXRA, RXRB, RYR3, S100A14, S100A7, S100A8, S100B, SAMTOR, SASH1, SBNO2, SCARB1, SCGB1A1, SCIMP,
SCN11A, SCNN1A, SCNN1B, SCNN1D, SCNN1G, SCX, SDF4, SELE, SELENOS, SELENOT, SELP, SERPINE1, SERPINF1, SESN1, SESN2, SESN3, SETX, SFRP1, SH2B2, SH3RF1, SHC1, SHMT1, SHMT2, SHOC2, SHPK,
SIGIRR, SIGMAR1, SIK2, SIN3A, SIPA1, SIRPA, SIRT1, SIX1, SLC10A1, SLC11A1, SLC12A3, SLC12A7, SLC1A1, SLC1A2, SLC1A3, SLC22A12, SLC22A4, SLC23A2, SLC24A4, SLC25A33, SLC26A3, SLC26A5, SLC26A6, SLC27A1, SLC27A4,
SLC29A1, SLC2A1, SLC2A2, SLC2A4, SLC2A5, SLC30A10, SLC30A8, SLC34A1, SLC38A2, SLC39A14, SLC39A9, SLC5A5, SLC6A3, SLC6A4, SLC7A5, SLC8A1, SLC8A3, SLC9A1, SLC9B2, SLIT2, SLIT3, SLPI, SLURP2, SMAD2, SMAD3,
SMAD4, SMAD6, SMARCA4, SMARCB1, SMARCD1, SMO, SMPD1, SNAI2, SNCA, SNRNP70, SNW1, SNX5, SNX6, SOCS1, SOCS2, SOCS7, SOD1, SOD2, SOD3, SORBS1, SORL1, SORT1, SOS1, SOS2, SOX10,
SOX4, SOX9, SP1, SP100, SP7, SPHK2, SPI1, SPIDR, SPP1, SRC, SRD5A1, SRD5A2, SREBF1, SRF, SRI, SRR, SRSF2, SRSF4, SRSF5, SRSF6, SSH1, SSTR1, SSTR2, ST8SIA2, STAMBPL1,
STAP1, STAT1, STAT2, STAT3, STAT4, STAT5A, STAT5B, STAT6, STC1, STC2, STK25, STK39, STRA8, STRN3, STX4, STXBP1, STXBP4, SULT1A3, SULT1A4, SYAP1, SYBU, SYK, TAB2, TAC1, TACR1,
TACR3, TAF1, TAT, TBC1D4, TBX1, TBX2, TBX21, TBXA2R, TBXAS1, TCF12, TCF7L2, TDO2, TESC, TET1, TFAP4, TFF1, TFRC, TGFB1, TGFB2, TGFB3, TGFBR1, TGFBR2, TGFBR3, TGM2, TH,
THBS1, TICAM1, TICAM2, TIE1, TIFAB, TIMELESS, TIMP1, TIRAP, TLR1, TLR2, TLR4, TLR6, TLR7, TLR9, TMBIM6, TMEM161A, TNF, TNFAIP3, TNFRSF11A, TNFRSF1A, TNFRSF1B, TNFSF4, TNIP1, TNIP2, TNIP3,
TNS2, TOMM20, TOMM70, TOP1, TOP2B, TP53, TPCN2, TPM1, TRA2B, TRAF6, TRAP1, TRARG1, TREM2, TRERF1, TRIB1, TRIB3, TRIM16, TRIM24, TRIM25, TRIM41, TRIM5, TRIM6, TRPA1, TRPC3, TRPM2,
TRPM4, TRPM5, TRPV1, TRPV4, TSC1, TSC2, TSHR, TSPO, TUBA1A, TUNAR, TWF2, TXN, TXNIP, TXNRD2, TYK2, TYR, TYROBP, UBE3A, UBR1, UBR2, UCN, UCN2, UCN3, UCP1, UCP2,
UCP3, UGT3A2, UNC13B, UPF1, UPRT, USF1, USF2, USP8, VAMP2, VCAM1, VCP, VDR, VGF, VIM, VPS35, VPS54, VWA2, WBP2, WNK4, WNT10B, WNT11, WNT2, WNT3, WNT3A, WNT5A,
WNT5B, WNT6, WNT7A, WNT7B, WNT8A, WNT8B, WNT9A, WNT9B, WT1, XBP1, XIAP, XPO1, XRCC1, XRN1, YAP1, YWHAG, ZBED3, ZBED6, ZBTB20, ZBTB7B, ZC3H12A, ZDHHC7, ZFAND1, ZFP36, ZFP36L1,
ZNF16, ZNF236, ZNF35, ZNF580, ZNF683, ZNF703

Exact source: GO:1901700
